Organism: Aspergillus nidulans FGSC A4
Source: Gene Ontology annotations
Aspect: biological process
Evidence codes: IEA electronic annotation

Genes annotated directly (1):
- ANIA_04985 (forkhead domain protein): involved in, IEA

Further genes annotated to more specific terms (1):
- schA (serine/threonine protein kinase SCH9)

GO term: regulation of ribosomal protein gene transcription by RNA polymerase II
Any process that modulates the frequency, rate or extent of the synthesis of RNA from ribosomal protein genes mediated by RNA polymerase II.
Identifier: GO:0060962
Synonyms: regulation of ribosomal protein gene transcription from RNA polymerase II promoter
Parent terms: is a regulation of transcription by RNA polymerase II
Child terms with annotated genes: positive regulation of ribosomal protein gene transcription by RNA polymerase II (1)
